Organism: Homo sapiens
Source: Rat Genome Database disease ontology annotations
Evidence codes: EXP inferred from experiment; IAGP association of genotype and phenotype; IMP mutant phenotype; ISO sequence orthology

Genes annotated directly (1):
- VDR (vitamin D receptor): EXP from CTD; IAGP from ClinVar; IAGP from OMIM; 13 more | treatment, IMP PMID:24693968; ISO PMID:32231239

Disease: vitamin D-dependent rickets type 2A
A vitamin D-dependent rickets that is characterized by abnormally high levels of calcitriol and that has material basis in mutation in the gene encoding the vitamin D receptor (VDR) on chromosome 12q.
Identifier: DOID:0080884
Synonyms: generalized resistance to 1,25-dihydroxyvitamin D; HVDRR; hypocalcemic vitamin D-resistant rickets; PDDR IIA; Pseudovitamin D-Deficiency, Type IIA; rickets-alopecia syndrome
Parent terms: is a autosomal recessive disease; is a vitamin D-dependent rickets
